calcium-dependent protein serine/threonine phosphatase regulator activity
Caenorhabditis elegans, Gene Ontology annotations

Binds to and modulates of the activity of the enzyme calcium-dependent protein serine/threonine phosphatase.

Identifier: GO:0008597
Parent terms: is a protein phosphatase regulator activity
Aspect: molecular function
Evidence codes: IBA biological aspect of ancestor

Genes annotated directly (2):
- cnb-1 (EF-hand domain-containing protein;Protein phosphatase 2B regulatory subunit cnb-1): enables, IBA
- rcan-1 (Calcipressin-like protein): enables, IBA
